# glycyl-tRNA aminoacylation

Organism: Mus musculus
Source: Gene Ontology annotations
Aspect: biological process
Evidence codes: IEA electronic annotation; IMP mutant phenotype

The process of coupling glycine to glycyl-tRNA, catalyzed by glycyl-tRNA synthetase. The glycyll-tRNA synthetase is a class-II synthetase. The activated amino acid is transferred to the 3'-OH group of a glycine-accepting tRNA.

Genes annotated directly (1):
- Gars1 (glycyl-tRNA synthetase 1): acts upstream of or within, IMP (occurs in brain) PMID:19470612 | involved in, IEA

Identifier: GO:0006426
Parent terms: is a tRNA aminoacylation for protein translation
Child terms with annotated genes: mitochondrial glycyl-tRNA aminoacylation (1)
